Gene list: regulation of hair cycle
Species: Homo sapiens
Database: Harmonizome dataset GO Biological Process Annotations 2025
Description: Any process that modulates the frequency, rate or extent of the cyclical phases of growth (anagen), regression (catagen), quiescence (telogen), and shedding (exogen) in the life of a hair. (Gene Ontology, GO_0042634)
Link: http://amigo.geneontology.org/amigo/term/GO:0042634
Set type: biological process
Association: gene-biological process associations from curated gene annotations
Measurement: association by literature curation

Genes (10):
NIPBL, EPS8L3, PKP3, HPSE, CLOCK, TERT, TRPV3, PER1, TSKU, BMAL1
